Organism: Homo sapiens
Source: Enrichr library Jensen DISEASES
Set type: genes associated with a disease
Resource: http://diseases.jensenlab.org/

Genes (47):
SLC17A1, BCL11A, SMOC1, NKX2-3, ATP5PO, PRKCE, MAX, TFRC, CIMAP1B, SYCE2, TMPRSS6, SH2B3, IKZF1, LIPC, NPRL3, PTPRC, CACNA1C, MYB, OR51V1, KITLG, TFR2, PRKAG2, ACOXL, RASA2, MARCHF8,
HEYL, FBXO7, TOP3B, CCND2, FAM234A, G6PD, DENND4A, RBM38, CCND3, NUP205, HFE, RTCB, UBE2L3, NUDT19, TRIM58, HK1, HBS1L, SLC17A3, CHURC1-FNTB, RCL1, THRB, NRG4

Gene set: Peripheral vascular disease
